ABarap
Caenorhabditis elegans, WormBase anatomy annotations

embryonic cell

Identifier: WBbt:0005903
Parent terms: is a embryonic cell

Genes expressed here (21):
- ceh-13 (Homeobox protein ceh-13): WBPaper00002941; WBPaper00003508; WBPaper00005094
- ceh-43 (Homeobox domain-containing protein;Homeobox protein ceh-43): WBPaper00004947
- cnd-1 (Neurogenic differentiation factor 1): WBPaper00004409; WBPaper00031983
- egl-18 (Putative transcription factor egl-18): WBPaper00004833
- elt-6 (Transcription factor elt-6): WBPaper00004833
- glp-1 (glp-1/Notch intracellular domain): WBPaper00001941
- hcp-3 (Histone H3-like centromeric protein hcp-3): uncertain, WBPaper00005281
- inx-3 (Innexin-3): WBPaper00005835
- mes-3 (Polycomb protein mes-3): WBPaper00005019
- mrg-1 (Mortality factor related protein 1): WBPaper00028985
- nhr-2 (Nuclear hormone receptor family member nhr-2): WBPaper00002779
- plp-1 (Transcriptional activator plp-1): WBPaper00032400
- ref-1 (Regulator of fusion ref-1): WBPaper00027000
- scc-1 (Sister chromatid cohesion protein 1): WBPaper00005937
- sdz-33 (F-box associated domain-containing protein sdz-33): WBPaper00024645
- sdz-36 (SKN-1 Dependent Zygotic transcript): WBPaper00024645
- sdz-4 (F-box domain-containing protein): WBPaper00024645
- sun-1 (Sun domain-containing protein 1): WBPaper00006526
- tbx-37 (T-box protein 37): WBPaper00013403
- tbx-38 (T-box protein 38): WBPaper00013403
- unc-40 (Netrin receptor unc-40): WBPaper00002571
